Chd9
Mus musculus, miEAA, miRTarBase mature

microRNAs (4):
mmu-let-7b-5p, mmu-miR-181a-5p, mmu-miR-340-5p, mmu-miR-425-5p
